Relations of Homo sapiens TBCK in curated interaction databases, through Pathway Commons

TBCK interacts with ACIN1 (IntAct/BioGRID) [PMID 32707033]; ACTN4 (IntAct/BioGRID) [PMID 32707033]; ADD1 (IntAct/BioGRID) [PMID 32707033]; ADD3 (IntAct/BioGRID) [PMID 32707033]; APP (BioGRID) [PMID 21832049]; BASP1 (IntAct/BioGRID) [PMID 32707033]; BCLAF1 (IntAct/BioGRID) [PMID 32707033]; CAMK2D (IntAct/BioGRID) [PMID 32707033]; CAPZA1 (IntAct/BioGRID) [PMID 32707033]; CAPZB (IntAct/BioGRID) [PMID 32707033]; CBX3 (IntAct/BioGRID) [PMID 32707033]; CBX5 (IntAct/BioGRID) [PMID 32707033]; CD59 (IntAct/BioGRID) [PMID 32707033]; CEP63 (IntAct/BioGRID) [PMID 32707033]; CFL2 (IntAct/BioGRID) [PMID 32707033]; CHCHD3 (IntAct/BioGRID) [PMID 32707033]; CHMP4B (IntAct/BioGRID) [PMID 32707033]; COG3 (BioGRID) [PMID 35831314]; CORO1C (IntAct/BioGRID) [PMID 32707033]; COX4I1 (IntAct/BioGRID) [PMID 30021884]; CSNK2A1 (IntAct/BioGRID) [PMID 32707033]; DBN1 (IntAct/BioGRID) [PMID 32707033]; DKC1 (IntAct/BioGRID) [PMID 32707033]; DSG2 (IntAct/BioGRID) [PMID 32707033]; EPB41L2 (IntAct/BioGRID) [PMID 32707033].
TBCK interacts with FERRY3 (BioGRID) [PMID 33961781]; FLOT1 (IntAct/BioGRID) [PMID 32707033]; FRK (IntAct/BioGRID) [PMID 32707033]; GNAI2 (IntAct/BioGRID) [PMID 32707033]; GNAI3 (IntAct/BioGRID) [PMID 32707033]; GNAS (IntAct/BioGRID) [PMID 32707033]; GNB1 (IntAct/BioGRID) [PMID 32707033]; GNB2 (IntAct/BioGRID) [PMID 32707033]; H2AC20 (IntAct/BioGRID) [PMID 32707033]; H2AZ1 (IntAct/BioGRID) [PMID 32707033]; HADHA (IntAct/BioGRID) [PMID 32707033]; HNF4A (BIND) [PMID 14988562]; HNRNPL (BioGRID) [PMID 28611215]; IFITM3 (BioGRID) [PMID 34709727]; IL6R (IntAct/BioGRID) [PMID 28514442, 33961781]; IMMT (IntAct/BioGRID) [PMID 32707033]; INA (IntAct/BioGRID) [PMID 32707033]; KIF23 (IntAct/BioGRID) [PMID 32707033]; LIMA1 (IntAct/BioGRID) [PMID 32707033]; LMNA (IntAct/BioGRID) [PMID 32707033]; LYN (IntAct/BioGRID) [PMID 32707033]; MYO1B (IntAct/BioGRID) [PMID 32707033]; MYO1C (IntAct/BioGRID) [PMID 32707033]; MYO1D (IntAct/BioGRID) [PMID 32707033]; MYO5A (IntAct/BioGRID) [PMID 32707033].
TBCK interacts with MYO5B (IntAct/BioGRID) [PMID 32707033]; NEFL (IntAct/BioGRID) [PMID 32707033]; ONECUT1 (BIND) [PMID 14988562]; PCDHB15 (IntAct/BioGRID) [PMID 26496610]; PKP2 (IntAct/BioGRID) [PMID 32707033]; PLEC (IntAct/BioGRID) [PMID 32707033]; PMPCA (IntAct/BioGRID) [PMID 32707033]; PMPCB (IntAct/BioGRID) [PMID 32707033]; PPP1R21 (IntAct/BioGRID) [PMID 26496610]; PPP1R9A (IntAct/BioGRID) [PMID 32707033]; PPP1R9B (IntAct/BioGRID) [PMID 32707033]; RAD50 (IntAct/BioGRID) [PMID 32707033]; RBM14 (IntAct/BioGRID) [PMID 32707033]; RECQL4 (BioGRID) [PMID 29229926]; RPL7L1 (IntAct/BioGRID) [PMID 32707033]; SNRPA (IntAct/BioGRID) [PMID 32707033]; SNRPC (IntAct/BioGRID) [PMID 32707033]; SPTAN1 (IntAct/BioGRID) [PMID 32707033]; SPTBN1 (IntAct/BioGRID) [PMID 32707033]; SPTBN2 (IntAct/BioGRID) [PMID 32707033]; SRC (IntAct/BioGRID) [PMID 32707033]; SRSF10 (IntAct/BioGRID) [PMID 32707033]; STAM (BioGRID) [PMID 22939629]; SVIL (IntAct/BioGRID) [PMID 32707033]; TCP10L (IntAct/BioGRID) [PMID 28514442, 33961781].
TBCK interacts with THRAP3 (IntAct/BioGRID) [PMID 32707033]; TJP1 (IntAct/BioGRID) [PMID 32707033]; TMOD3 (IntAct/BioGRID) [PMID 32707033]; TP53 (IntAct/BioGRID) [PMID 32707033]; VTA1 (IntAct/BioGRID) [PMID 32707033]; WDR1 (IntAct/BioGRID) [PMID 32707033]; XRCC1 (IntAct/BioGRID) [PMID 32707033].
TBCK is in a complex with CRYZL1 (IntAct) [PMID 14681455, 37267905, 37267906]; FERRY3 (IntAct) [PMID 14681455, 37267905, 37267906]; GATD1 (IntAct) [PMID 14681455, 37267905, 37267906]; PPP1R21 (IntAct) [PMID 14681455, 37267905, 37267906].